Set: transmembrane receptor protein tyrosine kinase activator activity
Species: Homo sapiens
Database: Harmonizome dataset GO Molecular Function Annotations 2025
Description: Increases the activity of a transmembrane receptor protein tyrosine kinase. (Gene Ontology, GO_0030297)
Link: http://amigo.geneontology.org/amigo/term/GO:0030297
Set type: molecular function
Association: gene-molecular function associations from curated gene annotations
Measurement: association by literature curation

Genes (16):
- ALKAL1 (ALK and LTK ligand 1)
- ALKAL2 (ALK and LTK ligand 2)
- ANGPT4 (angiopoietin 4)
- AREG (amphiregulin)
- BTC (betacellulin)
- DGKQ (diacylglycerol kinase theta)
- EFNA5 (ephrin A5)
- EGF (epidermal growth factor)
- EREG (epiregulin)
- GREM1 (gremlin 1, DAN family BMP antagonist)
- HBEGF (heparin binding EGF like growth factor)
- IGF1 (insulin like growth factor 1)
- IGF2 (insulin like growth factor 2)
- NRG1 (neuregulin 1)
- NRG3 (neuregulin 3)
- VEGFA (vascular endothelial growth factor A)
